hsa-miR-151-5p
Homo sapiens, Harmonizome dataset TargetScan Predicted Conserved microRNA Targets

Link: http://www.targetscan.org/cgi-bin/targetscan/vert_70/targetscan.cgi?mirg=hsa-miR-151-5p
Set type: microRNA
Association: target gene-microRNA associations predicted using conserved miRNA seed sequences
Measurement: association by computational motif search

Genes (10):
- SEZ6L (seizure related 6 homolog like)
- NTRK2 (neurotrophic receptor tyrosine kinase 2)
- N4BP1 (NEDD4 binding protein 1)
- CASZ1 (castor zinc finger 1)
- JADE2 (jade family PHD finger 2)
- WIPI2 (WD repeat domain, phosphoinositide interacting 2)
- WNT1 (Wnt family member 1)
- SOX12 (SRY-box transcription factor 12)
- RIMBP2 (RIMS binding protein 2)
- SLC12A5 (solute carrier family 12 member 5)
